# Islet cells, Islets

Organism: Mus musculus
Source: singleCellBase
Tissue: Islets

Markers, PMID 32220307 (2):
Irx2, Ttr

Subtypes: Islet alpha cells
Papers: Beta Cell Dedifferentiation Induced by IRE1alpha Deletion Prevents Type 1 Diabetes
